# proteasomal ubiquitin-independent protein catabolic process (GO:0010499)

Organism: Caenorhabditis elegans
Source: WormEnrichr library GO Biological Process 2018
Set type: genes annotated to a Gene Ontology biological process

Genes (16):
pas-1, pas-2, pas-3, pas-4, pas-5, pas-6, pas-7, pbs-1, pbs-2, pbs-3, pbs-4, pbs-5, pbs-6, pbs-7, psme-4, T28B8.3
